microRNA set: UAUCAGG
Species: Mus musculus
Database: miEAA, miRBase Seed family mature

microRNAs (1):
- mmu-miR-6537-3p
